# endoplasmic reticulum tubular network maintenance

Organism: Sus scrofa
Source: Gene Ontology annotations
Aspect: biological process
Evidence codes: IEA electronic annotation

The organization process that preserves the endoplasmic reticulum (ER) tubular network in a stable functional or structural state. The ER tubular network is the ER part that comprises the membranes with high curvature in cross-section.

Genes annotated directly (1):
- LNPK (lunapark, ER junction formation factor): involved in, IEA

Identifier: GO:0071788
Synonyms: ER tubular network maintenance
Parent terms: is a cellular component maintenance; is a endoplasmic reticulum tubular network organization
